Organism: Canis lupus familiaris
Source: Gene Ontology annotations
Aspect: molecular function
Evidence codes: IBA biological aspect of ancestor; IEA electronic annotation

Genes annotated directly (1):
- CERKL: enables, IBA; IEA

Genes annotated directly: enables, IEA (5):
AGK, SPHK1, SPHK2, PIK3C2B, CERK

Further genes annotated to more specific terms (30):
- ATM
- DGKA
- DGKB
- DGKD
- DGKE
- DGKG
- DGKH
- DGKI
- DGKK
- DGKQ
- DGKZ
- PI4K2A (phosphatidylinositol 4-kinase type 2 alpha)
- PI4K2B (phosphatidylinositol 4-kinase type 2 beta)
- PI4KA (phosphatidylinositol 4-kinase alpha)
- PI4KB (phosphatidylinositol 4-kinase beta)
- PIK3C2A (phosphatidylinositol-4-phosphate 3-kinase catalytic subunit type 2 alpha)
- PIK3C2G (phosphatidylinositol-4-phosphate 3-kinase catalytic subunit type 2 gamma)
- PIK3C3 (phosphatidylinositol 3-kinase catalytic subunit type 3)
- PIK3CA (phosphatidylinositol-4,5-bisphosphate 3-kinase catalytic subunit alpha)
- PIK3CB (phosphatidylinositol-4,5-bisphosphate 3-kinase catalytic subunit beta)
- PIK3CD (phosphatidylinositol-4,5-bisphosphate 3-kinase catalytic subunit delta)
- PIK3CG (phosphatidylinositol-4,5-bisphosphate 3-kinase catalytic subunit gamma)
- PIKFYVE
- PIP4K2A (phosphatidylinositol-5-phosphate 4-kinase type 2 alpha)
- PIP4K2B (phosphatidylinositol-5-phosphate 4-kinase type 2 beta)
- PIP4K2C (phosphatidylinositol-5-phosphate 4-kinase type 2 gamma)
- PIP5K1A (phosphatidylinositol-4-phosphate 5-kinase type 1 alpha)
- PIP5K1B (phosphatidylinositol-4-phosphate 5-kinase type 1 beta)
- PIP5K1C (phosphatidylinositol-4-phosphate 5-kinase type 1 gamma)
- PIP5KL1 (phosphatidylinositol-4-phosphate 5-kinase like 1)

GO term: lipid kinase activity
Catalysis of the phosphorylation of a simple or complex lipid.
Identifier: GO:0001727
Parent terms: is a kinase activity
Child terms with annotated genes: ceramide kinase activity (2); ATP-dependent diacylglycerol kinase activity (11); sphingosine kinase activity (2); phosphatidylinositol kinase activity (21)
